# ZNF177 (zinc finger protein 177)

Organism: Homo sapiens
Source: ChEA3 tissue library, cervix
Content: genes co-expressed with the factor in samples of this tissue

Co-expressed genes (300):
TNNI2, RPL35P1, RPL23AP18, NAT1, RP11-435F17.1, RP11-51O6.1, AC005251.3, CTD-2090I13.3, HLA-DQA2, VNN1, RP11-30K9.1, RP11-277B15.1, RPL6P7, RPS3AP25, RP11-190G13.4, RPL17P50, MPHOSPH6, RRAGD, RPL7P18, ARL6IP1P1, AC005262.4, RP11-112N19.2, AC009414.1, HSPE1P10, CCL20,
RPS3AP39, RPL7P52, RPL17P43, LIPN, HNF4G, DNAJC19P9, AP000936.1, P2RY10, RPL34P34, TNFSF18, RP11-846F4.6, RPL34P23, CHURC1-FNTB, IL10, RPL19P21, RTBDN, CAGE1, IL23A, RPS15AP24, IGLC7, MS4A14, ARHGDIG, STAT4, CHI3L2, RGPD1,
OR4F13P, CCR7, INSC, SEPTIN7P9, RPL21P1, AC003080.4, TMEM273, KMO, CCL23, MS4A7, RP11-267J23.1, EREG, RP11-452D12.1, MMP7, LL22NC03-80A10.6, RP1-292B18.1, KRT8P44, RP3-477M7.5, TPM4P1, RP3-369A17.6, NBPF17P, AC079807.3, ZNF350, RP11-81H14.3, RP11-452K12.6,
HMGB1P37, AC073465.3, NACA3P, RPS27P14, MYL6P3, TNFAIP8, RP11-14K2.1, RP11-763B22.11, PDCL2, FABP5P1, RP11-445N18.3, CBX1P1, TRGV6, GS1-309P15.4, RPL5P25, UBBP3, C19orf84, RPL17P49, RPL10P14, RPS15AP3, RP13-235E23.1, C8orf89, MYL12BP2, SYT6, RP11-58K22.2,
LRRC74A, RPL23AP93, AC004938.5, NIPA2P4, EEF1A1P31, MOGAT1, TMEM144, APOOP5, UBE2D3P2, HNRNPKP4, FCER2, NDUFA5P2, RPL17P20, SAMSN1, MMP19, LAMTOR3P2, CCT8P1, RPL5P24, TIGAR, PKIB, VMA22, RPL31P12, AC138645.1, SHLD2P1, IL22RA2,
FGF9, RPL6P25, PPIAP16, OLR1, RP11-170M17.2, RP11-58A11.2, RP11-179A10.2, ADA, GTF2H5, RPL10P5, SNTG1, RP11-407P2.1, SNRPGP15, PIK3R5, ZNF277, ADAM28, RPL34P26, CD300C, CTD-2651B20.5, CTD-2311A18.1, MMP9, ELOCP33, PSMG2, NPM1P48, RPL7P13,
YBX1P10, CWF19L2, RPS23P7, CMTM7, ENO1P1, MS4A4A, PPIAP32, KCNE1, RPL12P17, TNFAIP6, LARP7, HSPA8P18, THAP1, RP11-112N23.1, AC144530.1, ANKRD20A4P, CTD-2186M15.1, TYR, IL7R, C8orf44, SLAMF1, RPL12P15, RPL7P7, RPL7P44, RP11-16F15.2,
RP11-428G5.7, CTD-2561J22.2, LACC1, RIPK3, DCPH1, TRAF1, SNX31, RCSD1, TNIP3, RPL12P1, APOC2, RP11-456P18.2, PTPRCAP, MTHFS, HNRNPA1P6, COMMD1, CRLF2, GNGT2, WASHC3, LCK, HSP90AB3P, AC019109.1, GKN2, CTC-359D24.3, CATSPER1,
TBX5, TAF12, PPP1R36, GABRG3, ZNF615, CD80, CABP7, MGAT4A, ZMYND15, C1orf210, AOAH, COMMD10, SLC16A10, ZNF90P3, RPL12P13, MRC1, MARCO, PSTPIP2, PTMAP3, MTCO1P22, RP11-114H23.3, PSMA6, LILRA1, RP11-64K12.1, CTD-2061E19.1,
RPS3AP29, CWC27, ZNF682, RPSAP9, AC079922.2, RPS27P23, INGX, RPL21P67, HLA-DRB3, CTD-2410N18.1, RALYL, INTS12, SDHD, AC009487.6, RP11-296O14.1, RPL15P3, LIMS1, SDS, TRAPPC6A, TM6SF1, RPL21P39, PUS3, CD200, WFDC8, RP11-49K24.6,
RPL3P1, RP5-994D16.12, RPS12P2, C14orf119, COXFA4L3, SDHAF4, GTF2B, NFKB1, ATP6V1C2, LZIC, CD58, CTD-2184D3.1, LPXN, RPL21P123, RPS27P29, RP3-340H11.2, DSE, CTC-260F20.3, RPS15AP16, ZNF600, LYSET, RPL23AP3, RP11-500M8.6, RPL3P13, ENPP4,
RPL10AP6, NPL, ADAMDEC1, STMP1, RPL21P104, BIRC3, NACA2, GPR84, RP11-323I15.2, TMEM60, AC073264.10, AC069542.1, RP11-708L7.7, CXorf65, MAP1LC3C, PDCL3, POLR1H, KBTBD3, SCP2, NDE1P2, UGT2B15, UBE2W, VSIG4, RPS4XP19, SERPINB8
